Organism: Mus musculus
Source: MSigDB 2026.2.Mm, Mammalian Phenotype Ontology

Members (10):
Rxra Hspb7 Gja1 Ltbp4 Smad7 Ppp1r13l Mospd3 Jun Pdlim3 Pdcd1

Gene list: MP_ABNORMAL_HEART_RIGHT_VENTRICLE_WALL_THICKNESS
anomaly in the depth of the cardiac wall of the heart right ventricle
Exact source: MP:0021156
